# 2-keto-3-deoxy-L-rhamnonate aldolase activity

Organism: Escherichia coli K-12
Source: Gene Ontology annotations
Aspect: molecular function
Evidence codes: IDA direct assay; IEA electronic annotation

Catalysis of the reaction 2-dehydro-3-deoxy-L-rhamnonate = pyruvate + (S)-lactaldehyde.

Genes annotated directly (1):
- yfaU (2-keto-3-deoxy-L-rhamnonate aldolase): enables, IDA PMID:18754683; IEA

Identifier: GO:0106099
Parent terms: is a aldehyde-lyase activity
